Organism: Homo sapiens
Source: miEAA, NPInter mature

microRNAs (30):
hsa-miR-1183 hsa-miR-135b-3p hsa-miR-140-3p hsa-miR-148a-3p hsa-miR-148b-3p hsa-miR-204-3p hsa-miR-211-3p hsa-miR-214-3p hsa-miR-22-3p hsa-miR-300 hsa-miR-30a-3p hsa-miR-30d-3p hsa-miR-30e-3p hsa-miR-3154 hsa-miR-3168 hsa-miR-326 hsa-miR-330-3p hsa-miR-339-3p hsa-miR-33b-3p hsa-miR-376a-3p hsa-miR-376b-3p hsa-miR-381-3p hsa-miR-382-5p hsa-miR-409-5p hsa-miR-4277
hsa-miR-455-3p hsa-miR-647 hsa-miR-668-3p hsa-miR-6866-3p hsa-miR-943

microRNA set: HNRNPUL2
